Carnitine acyltransferase (CRAT)
Therapeutic Target Database, discontinued target

Gene: CRAT
Synonyms: Carnitine acetylase; Carnitine O-acetyltransferase; CRAT
Class: Acyltransferase
EC number: EC 2.3.1.7
Function: Catalyzes the transfer of the acyl group of long-chain fatty acid-CoA conjugates onto carnitine, an essential step for the mitochondrial uptake of long-chain fatty acids and their subsequent beta-oxidation in the mitochondrion. Plays an important role in triglyceride metabolism.

Drugs by highest clinical status
Discontinued in Phase 2: Teglicar (inhibitor)
Terminated: LXR-015-2 (inhibitor)
Investigative: Coenzyme A (inhibitor)
